Factor: sem-4 (Spalt-like protein sem-4)
Species: Caenorhabditis elegans
Database: GTRD 18.06
Method: at least one ChIP-seq meta-cluster of the factor in the promoter, -1000 to +100 bp from the transcription start site

Bound genes (1960):
R13G10.5, C14F11.26, T09A5.17, F57G12.1, T28B11.3, spp-13, F09A5.11, egl-21, R06C1.8, rps-23, 21ur-13356, clip-1, sdc-2, 21ur-14788, rsp-7, K08F11.7, twf-2, C36B7.6, F46G11.t2, snt-2, aip-1, nxt-1, vha-12, Y71G12B.37, ruvb-1,
umps-1, H09I01.4, C02B4.3, jhdm-1, R05D7.2, Y71F9AM.7, enpl-1, atp-3, ZK593.13, wdr-46, ify-1, gcn-1, nhl-2, T14F9.t1, seip-1, dot-1.1, T02C12.6, 21ur-4138, lin-7, ndua-1, pbrm-1, spi-4, gid-1, Y57G11C.3, D2023.12,
Y38A10A.10, pfd-6, 21ur-12294, F54C9.14, C53B4.3, C08D8.3, 21ur-3995, F08F1.t2, Y55F3AR.2, thoc-2, T14F9.13, 21ur-844, mcp-1, Y73B6BL.29, srh-16, cdo-1, plp-2, F56F10.10, F40H3.15, dhs-25, W03F9.1, C30E1.9, 21ur-6459, F09E5.11, cox-5A,
T28B11.20, F10E9.5, zip-4, Y82E9BR.30, dhhc-14, F42C5.16, copz-1, T14G11.1, sup-6, pdtf-1, let-858, F56F3.10, spc-1, F56D2.9, spds-1, col-38, F27C1.16, DY3.8, lpr-3, rncs-1, ppm-1.A, trpp-9, C29F7.3, C33A11.2, rps-10,
T14B4.17, C01G8.10, ZK994.t2, lim-9, C47E8.4, T01H3.7, F48G7.4, cap-1, pbs-1, F26E4.14, mdt-9, C52E4.13, rde-2, mir-354, Y32B12B.2, air-2, ari-1.1, famh-136, 21ur-6715, ZK829.7, 21ur-1867, 21ur-8766, ZK563.t1, 21ur-13331, mir-53,
txdc-12.1, rbm-39, unc-62, F38E11.10, F43D2.8, lst-6, rbx-2, snrp-3, T28B11.1, K04G11.8, F54D5.22, usp-39, his-31, Y106G6E.7, agt-2, slrp-1, F54D8.7, 21ur-7860, F09A5.3, 21ur-11966, C18A11.13, rpl-5, gei-6, Y82E9BR.27, R04F11.5,
T10B10.t1, tin-9.1, hsp-110, F46G11.11, vps-37, K02H8.4, lin-49, iff-2, ekl-1, cids-2, ZK1290.5, cdc-48.1, B0348.10, lit-1, 21ur-13256, rps-27, rpsa-1, cpt-2, mog-4, unc-94, dnj-22, rpl-36, C09E7.4, tag-340, Y39B6A.43,
21ur-13200, 21ur-6942, sucl-1, erh-1, K02A4.4, B0491.6, Y71H2B.8, F48A11.4, W03G11.t1, cogc-3, klc-1, natc-1, T10B10.11, 21ur-14312, D2024.4, T26G10.1, uggt-1, C26F1.3, F02D10.11, unc-11, rpb-11, mrpl-45, C24H12.4, mrps-7, mlcd-1,
Y75B8A.19, kin-1, ldh-1, Y51H4A.939, F55F1.11, C08D8.6, prp-18, cept-2, F28C10.3, prp-40, R11H6.5, K07C5.11, C29A12.11, D1007.20, F08G12.3, C24H11.13, cysl-1, Y22D7AL.10, Y59A8B.24, WBGene00014038, F48C1.12, T20F10.2, 21ur-8481, glf-1, ntl-2.1,
hpo-9, F37F2.4, linc-149, F26F12.11, K07D4.2, Y97E10AR.1, 21ur-9498, fust-1, C25F6.12, mir-353, npp-3, C18E9.5, Y46E12BL.2, plrg-1, C06A1.9, cox-4, alg-5, F53B3.10, unc-60, ddp-1, F54D11.4, B0207.6, nipi-3, C55A6.10, Y71G12B.35,
C02B4.t1, taf-12, K10B3.5, rpl-32, lhgd-1, T10B10.4, T15B12.t1, F54E7.10, C01G10.7, citk-2, nosr-1, W03F8.4, nmad-1, 21ur-7330, T24B8.12, cpf-2, R11.t3, C45B11.8, C53C7.t2, npr-23, dnj-28, cct-1, pxd-1, aldo-1, 21ur-6279,
21ur-1368, mel-26, bath-42, apb-1, C06B3.7, lin-10, F02E9.5, algn-10, dpsm-1, F59B10.6, T28B11.21, T10B10.13, frg-1, supr-1, mtm-5, unc-18, pcmd-1, asb-2, 21ur-12279, F40F11.5, F17E5.2, E04F6.6, C17C3.23, pcaf-1, kbp-4,
arrd-19, F31A3.5, F02D10.t2, Y82E9BR.3, unc-40, his-72, R04A9.t1, T24D1.2, hrg-1, cct-7, dad-1, W05H9.4, ndua-2, C50E3.5, tag-124, C24G6.12, C08F8.9, F26F2.7, 21ur-13979, sar-1, 21ur-14207, mir-8209, D1005.4, C08B11.13, ZC13.1,
C34H3.12, R04D3.t2, rps-17, npp-8, F36A2.7, gob-1, F42D1.8, Y24D9A.9, C08C3.10, lin-13, F13A7.14, 21ur-3255, F40F4.7, 21ur-1908, Y34B4A.7, F31F7.5, coa-4, hex-3, pgph-3, mir-55, pcm-1, atg-18, rict-1, C25A1.16, C34C12.2,
F22A3.14, atgp-1, ptrn-1, 21ur-15522, C56C10.15, eif-3.B, F12F6.14, T10B10.14, unc-76, ZK899.9, K01A6.10, stl-1, mir-228, F32A6.t1, wbp-4, elt-1, T13C5.6, K02D10.4, Y94H6A.3, kars-1, F59C6.15, K09E9.4, mrg-1, C55A6.1, dnj-12,
cpz-2, Y37E3.29, suf-1, 21ur-8297, dcn-1, W04D2.7, spas-1, sym-3, T23F2.4, Y41C4A.24, nurf-1, C05B10.19, F59C12.9, M03C11.3, lsy-13, tba-2, B0303.4, T28A11.2, 21ur-1357, F49D11.13, rpl-35A, mdt-19, sls-2.17, F28D1.13, tcer-1,
C30D11.2, C09G9.1, rpl-3, F37A8.7, F55C10.8, 21ur-8837, manf-1, W04C9.6, Y53C12B.1, rpl-35, aak-2, thoc-5, B0412.7, 21ur-2771, dpy-10, F56C3.t1, mir-5595, Y41C4A.11, linc-78, F52H2.14, vps-32.1, ZC506.1, Y119C1A.1, cmk-1, tts-1,
taf-3, C36B1.16, eif-2Bgamma, DL2.2, 21ur-14870, spcs-2, M163.17, ufbp-1, gly-11, T28B8.1, F54C9.17, W06B11.8, ZK287.12, cls-2, F42D1.7, W06H8.5, acs-2, F56F3.11, rund-1, kin-14, linc-131, gmpr-1, act-2, F40F9.15, zipt-11,
nhr-58, zwl-1, F11A10.9, rps-8, F45D3.8, C24H11.2, C56G2.18, npp-7, his-59, his-67, mir-54, C04E7.t1, F13G11.145, C32A9.4, sftb-1, ugtp-1, F55F1.6, C14F11.t1, csb-1, T05A6.17, T24H10.11, 21ur-14944, glb-18, C02F4.11, F02D10.12,
Y106G6H.16, T10B10.t2, F56B3.11, Y53F4B.47, T19E7.25, 21ur-2237, Y44A6C.4, fbxb-85, Y45G12B.2, nhr-142, D2021.5, H06I04.12, hif-1, R02D5.21, mel-46, F57A8.1, F25D7.11, F19C6.2, W03G11.16, tram-1, F41C6.13, 21ur-11110, cert-1, mrpl-40, F19C6.11,
algn-13, T19E7.26, F26F12.3, rab-3, T07E3.4, F53F8.5, lst-5, aka-1, F10E9.4, fib-1, F33C8.7, gex-4, K02A4.11, K11D2.4, T10B5.3, Y41E3.459, T03E6.t1, Y47H9C.8, Y50D4C.10, npp-19, let-70, gmps-1, 21ur-6692, pqbp-1.2, cdk-7,
F53H4.4, F47B7.11, ZK682.9, F25H2.15, dnj-9, trm-2A, C54G4.11, cab-1, syd-2, T01G1.7, ant-1.1, 21ur-409, rab-7, abtm-1, Y39G10AR.24, 21ur-7760, linc-50, 21ur-9365, lig-4, 21ur-10524, E02H1.1, farl-11, cup-14, K08F11.6, trap-2,
Y37B11A.3, C05D2.13, usp-48, rbg-1, fbxb-58, dlc-1, 21ur-718, cup-2, F32A6.12, copg-1, vang-1, srpr-1.1, F09G2.2, F09E5.22, malt-1, sls-2.4, unc-80, coa-3, top-2, hrpu-2, pqn-70, C40H5.t1, let-630, F52D10.12, C24H10.2,
asna-2, Y15E3A.8, picd-1, ubxn-3, ccdc-47, cnt-1, K01A12.9, ngat-1, 21ur-4977, pqbp-1.1, his-62, hxk-2, T20D4.13, metl-1, vig-1, epg-9, linc-108, F40B5.2, Y105C5A.1268, ile-2, W09D6.t2, F01D4.5, nol-56, F49D11.12, H08J11.t4,
hsp-60, rps-5, W02H3.t1, C14F11.31, egl-30, 21ur-14704, unc-23, Y57G11C.5, T22B7.7, ergi-3, ZK899.10, 21ur-8961, W01D2.9, R160.11, rps-24, C24H11.t1, his-37, C44H4.12, K10G6.10, 21ur-6356, mex-1, 21ur-6721, Y87G2A.18, 21ur-12859, F55F3.9,
gpb-2, F10D7.5, T27F2.6, C51F7.3, nrsn-1, F02C12.3, Y65B4BR.10, 21ur-6602, ZK682.10, dlk-1, T25C12.7, D1005.10, T03F7.14, F32H2.13, Y57A10A.38, rom-5, imb-3, atg-9, LLC1.120, T12D8.11, 21ur-6072, misc-1, K01A6.12, mrps-21, T23F6.3,
prpf-4, pqn-59, F26F4.14, F10E9.11, Y54G11A.17, M106.6, vps-36, C14A11.9, ash-2, rpl-24, Y110A7A.24, rps-28, M163.19, sly-1, Y37E3.20, 21ur-11780, his-32, M02F4.t2, C32D5.11, F59F5.9, arrd-18, C33G3.t2, 21ur-13525, M03F4.6, 21ur-12120,
rpl-37.1, F01G4.6, pinn-1, aars-1, intk-1, mob-3, sms-2, T07A9.12, icd-2, ntl-11, C14F11.14, B0393.12, asic-2, pab-2, 21ur-6358, brc-1, C07E3.15, dnj-13, F39B2.14, jun-1, F11C1.16, 21ur-6144, akap-1, bcat-1, mir-1830,
wve-1, fubl-2, lin-53, ZK593.14, linc-33, F56A8.10, nasp-2, asg-2, glr-6, penr-1, mbk-1, nduf-2.2, F59C6.18, K03C7.5, R02D5.17, syf-2, F02C12.9, B0393.10, F30A10.9, attf-3, vha-8, arf-1, cdka-1, C24F3.2, ndua-8,
rme-4, ndus-8, oga-1, F59B1.8, T05A12.3, F56G4.6, 21ur-10386, polh-1, otub-2, Y71G12B.13, rabi-1, F13D11.13, F41C6.11, mdt-6, rpl-11.2, Y105C5A.1272, pqn-21, R31.7, F44D12.18, K08B12.7, pak-2, sti-1, F13H6.22, myrf-2, rsp-8,
F44E5.4, B0432.10, K01A6.19, R01B10.7, F08G2.5, dyn-1, 21ur-15008, R03E9.7, C27H5.9, gtsf-1, rpl-21, C27F2.9, F17C11.4, fbxb-72, 21ur-15028, F10E9.7, F17H10.8, F09C8.2, C14F5.10, W06H8.16, nhr-47, ska-1, H06I04.9, Y17D7C.3, rpn-11,
vps-60, F25D1.10, ska-3, 21ur-12719, ent-6, mcm-4, rpr-1, trmt-10A, F58G1.12, F38E9.8, T26A5.10, C41C4.11, Y41C4A.9, gei-15, cts-1, K08B12.6, lpd-9, lin-35, emr-1, cyc-2.1, F17H10.1, F58F12.1, F16B12.6, rplp-2.1, rabr-1,
mir-8186.2, obr-4, C27D6.14, col-3, wshc-2, F54C4.4, scc-2, ttc-4, ssup-72, T28A11.16, tbg-1, H41C03.3, F32D8.14, imp-2, rbr-2, F59A6.11, prp-19, wdr-23, tofu-1, F07H5.5, cnnm-2, rnh-2, Y48B6A.21, tre-1, slc-36.4,
lam-1, tag-281, F54F2.10, R151.12, F33C8.9, F54H12.9, tim-1, mccc-1, col-63, spk-1, mars-1, W03C9.5, mgrn-1, hmgs-1, rcor-1, npp-13, daf-10, pqn-87, lmd-2, rpl-41.2, pde-4, rft-2, sip-1, alh-9, hasp-1,
M7.15, F16A11.5, H08J11.13, swsn-3, erm-1, rps-15, K02A4.3, ZK154.t4, C23H4.11, ima-1, sco-1, rde-4, ptp-3, ztf-18, T01G1.6, immp-1, F27C1.17, ekl-5, T09A5.16, ubxn-2, F32D8.5, M88.10, C54C6.8, F54C9.12, D2096.14,
pms-2, alh-3, F09E5.9, 21ur-5899, F53B3.12, cyp-13A2, 21ur-13371, Y22D7AR.19, Y44E3A.1, C26C6.12, F22A3.15, 21ur-2383, T19B4.8, C18D11.3, mrpl-55, ZK265.11, C54D2.14, nhr-34, dld-1, R11.t1, B0272.3, C37A2.8, klp-13, F08G2.13, 21ur-14776,
C08H9.16, ech-5, tsr-2, vha-16, 21ur-1258, hrpa-1, spcs-3, dpy-22, dnj-7, F08F1.19, F35D11.4, T12E12.44, pkhm-2, B0250.15, mir-2, H08J11.t3, imb-1, D2024.15, T26A8.6, F02C12.10, R10E11.10, efl-1, ippk-1, tba-1, sas-5,
mrpl-49, rps-27A, mtm-3, ccz-1, C02F5.15, 21ur-8870, pabp-2, AH9.7, C15H7.10, C18B12.4, eor-2, C26B2.12, Y17G9B.5, pdi-6, spat-2, srh-76, Y41C4A.23, nrde-4, eef-1A.1, vps-51, C27A2.t1, rfc-4, M02F4.t1, gmeb-1, srbc-5,
rps-29, W08E12.7, F48F7.5, E02A10.3, C14F5.11, ttc-7, W06H8.15, C45B2.13, ubl-5, W04C9.2, spn-4, allo-1, sma-2, mir-253, vps-25, smy-2, ubc-3, F49D11.t1, F13H6.27, hyls-1, C54G4.12, K11H12.8, fbxa-90, C49F8.10, ztf-7,
C24F3.7, 21ur-4612, rheb-1, urm-1, C18B2.4, Y71F9AL.21, clsp-1, arf-6, F57C2.5, F57G12.15, nspc-17, his-24, usp-4, F42C5.14, unc-42, math-33, B0546.4, jmjd-1.2, sax-7, C17C3.22, F10G8.10, krr-1, aat-3, aakg-5, clu-1,
gly-12, clc-6, F29D11.3, gmn-1, rte-1, Y17G7B.25, C27A2.10, W03H9.2, cic-1, ZK154.t3, unc-108, tag-280, eif-3.I, 21ur-2462, 21ur-3962, apa-2, cyc-1, C33A12.3, C41D11.3, F55H12.7, dcp-66, tasp-1, T19E7.29, mrpl-17, klp-18,
21ur-5791, linc-143, F35A5.8, wee-1.3, F54D5.9, atf-4, zfp-3, K10D2.5, F25H8.2, scyl-1, W05B2.8, rpl-23A.2, Y39G10AR.26, C34G6.13, C09H10.13, Y44A6C.1, unc-85, lin-54, F18E3.13, Y49F6B.2, edc-4, F59C12.11, emc-6, pafo-1, eif-3.C,
rpl-7A, pqn-20, 21ur-11143, 21ur-4913, 21ur-13802, cap-2, scpl-3, F29B9.11, C54E4.10, 21ur-8209, 21ur-10034, F21D5.7, tiar-2, T27A3.12, F40F9.14, F13D11.9, Y24D9A.6, his-68, C17H12.35, ZC412.13, F54D10.5, rpl-15, rab-5, mrpr-1, K02A4.9,
nap-1, F29G9.10, T25C12.6, trap-3, W09D6.10, F26E4.16, C14F11.15, T24B8.7, ZK563.8, nra-2, sacm-1L, H01A20.4, sls-2.1, sec-61.G, tent-5, R107.5, F44E7.4, Y111B2A.25, rpl-31, R10D12.13, C28G1.2, ppk-3, F57G12.5, rbg-3, B0250.19,
mfsd-6, C40H5.13, F56C9.10, F26H11.4, ced-5, eel-1, gex-3, C09B7.2, puf-9, glo-4, C37A2.t1, K01A12.t2, taf-4, dap-1, R01B10.2, C05D2.12, unc-36, smu-1, F57G12.2, hrpu-1, hxk-3, D2023.1, F49D11.t2, Y71H2AM.20, mans-3,
R04E5.9, mdt-1.2, hpr-17, ZK484.6, cdc-14, szy-20, 21ur-1572, C43G2.26, ain-1, wip-1, rpl-14, F09E10.10, pix-1, gfm-1, ZK994.7, Y73F8A.5, fkh-7, anr-43, F09E5.18, serp-1.1, 21ur-14338, pqn-80, vpr-1, sgt-1, piit-1,
Y18D10A.3, col-71, K05F1.6, rpl-18A, wts-1, rsr-1, EGAP1.1, scpr-1, ucr-2.1, 21ur-941, F57B10.17, pdhk-2, bag-1, F31F7.6, vps-72, clp-4, mir-90, Y49E10.36, C43G2.25, grk-1, K02E7.t1, fce-2, T06E8.6, sls-2.8, dpm-3,
sac-2, timm-23, rbd-1, atf-2, rpl-6, lin-9, Y39G8B.2, F44E7.17, Y38A10A.8, F44B9.8, Y55B1AR.2, idhg-1, unc-37, got-2.2, 21ur-7967, F32D8.13, nola-3, 21ur-7955, 21ur-1167, rpa-2, C27C12.1, mics-1, aly-2, B0524.6, K01G5.10,
H06I04.11, mrt-2, F40F11.6, 21ur-13751, nhr-48, F37F2.2, C34C12.8, fan-1, ZK484.10, mafr-1, R02D5.23, rme-1, spe-39, Y55F3BR.15, eef-1G, F53C11.5, npp-18, cnk-1, F25D7.9, C07A12.9, abcf-2, mig-5, Y59A8B.37, smk-1, fau-1,
K02A4.t1, ptr-24, ZK1127.5, thum-1, uba-2, H21P03.7, F22E12.10, Y48G8AL.19, C34B7.1, mif-4, unc-115, pfd-1, W01G7.4, simr-1, lgg-2, hrpk-1, F42D1.11, yap-1, mir-5549, C10F3.15, tsp-12, T14B4.14, W01D2.3, K11H12.13, E01B7.2,
ZK1290.22, lin-15B, rpl-23, rpl-38, E02D9.1, rsp-6, elb-1, T28D9.13, linc-118, slc-25A42, rps-4, C02C6.6, meic-1, T27E9.2, C02E7.6, Y24D9A.10, bet-2, cgef-1, sri-5, K06A4.13, T05A6.8, 21ur-12468, fubl-3, C34B4.2, nhr-105,
tag-322, swp-1, 21ur-10079, Y57G11C.1135, F25D1.11, myrf-1, nhr-49, Y24D9A.7, nhr-32, C40C9.13, ric-3, rpac-19, F44E7.13, C34F11.14, sas-4, 21ur-8976, nhr-87, hsr-9, srh-2, F21C10.10, erfa-3, mrpl-23, 21ur-865, linc-133, ZK1193.8,
ddx-17, K09E9.9, Y41D4B.4, tos-1, tomm-20, kat-1, atp-1, K04G7.1, F54E7.11, F18H3.1, F44E5.5, C17G10.14, nmat-2, W02C12.4, rpb-3, atx-2, lec-1, K08F8.8, gly-8, atfs-1, K08F8.10, C41C4.15, F57A10.2, pir-2, rpl-36A,
ifet-1, H09I01.2, Y57E12AL.1, btbd-10, W01D2.8, C30C11.14, ears-2, mrpl-1, cwf-19L1, H06I04.13, rpl-12, htz-1, W06B11.9, C27C12.4, rbm-5, ufd-3, mrck-1, C26F1.13, icd-1, F48E3.11, Y75B8A.31, cpsf-1, K05C4.2, R01E6.19, mut-15,
gphr-1, C56C10.14, Y54G11A.2, dim-1, Y46G5A.18, wwp-1, nfya-1, strm-1, set-26, C03A3.2, mig-38, hlh-11, C26F1.14, dnj-19, F56H9.2, atad-3, T08B2.14, 21ur-8175, Y18D10A.4, T04C12.18, C06G1.t1, ndub-8, ser-4, rpl-29, C02E7.7,
21ur-9034, F36A2.9, hum-5, F35F10.1, F57G12.10, C10F3.16, C33G3.12, prel-3, F17C11.15, T20F7.1, R151.14, tctn-1, vbh-1, 21ur-13444, F27C1.2, praf-3, F46H5.2, F13H8.2, ubc-7, F22E12.9, F40F11.3, cla-1, Y62F5A.12, 21ur-11151, F37D6.8,
ekl-4, unc-14, T23F11.10, C14H10.2, rps-14, thoc-7, tmem-107, 21ur-12748, uncp-18, chst-1, F44E7.5, R02D5.22, R04F11.2, F31D4.11, T28B11.6, gst-43, ceh-38, srh-269, T18D3.t1, immt-1, lin-66, inx-13, hsp-90, F58B3.6, 21ur-10291,
hlh-30, ubc-6, C51E3.12, mvk-1, eef-1B.1, cdl-1, his-6, T27A3.9, F17H10.t1, F57G12.6, ZK783.t1, F13H6.25, C56G2.15, R05F9.14, 21ur-8802, dhhc-7, cogc-2, C45B11.9, T03F7.8, ZK484.11, rab-14, R11.t2, WBGene00016041, C34E10.10, T10B5.13,
K11H12.12, 21ur-10581, F38B7.16, nduc-2, eef-2, mab-5, mtx-1, calf-1, lin-28, T09B4.t2, rae-1, spig-18, F32A11.1, vab-10, 21ur-4553, prp-9, cct-6, smr-1, H06I04.8, usp28, K01A12.t4, H08J11.11, hmg-1.2, C18B12.9, cox-6A,
W04D2.14, pqn-51, mir-1831, T19B4.9, C07A9.14, F56F3.t1, miz-1, mak-2, Y38F2AR.16, F25B4.4, bop-1, nos-3, aps-1, haf-3, K01A6.15, ppm-2, yju-2, F52H2.10, F52H2.t2, F53B2.15, Y71G12B.44, F19F10.11, T08B2.13, spr-2, mtcu-2,
lron-10, nkb-3, rps-12, C53C7.t1, mrpl-28, sec-24.1, mir-47, spat-1, F44E7.9, H35N09.2, F46G11.t1, prp-8, rsu-1, gldi-8, F38E11.9, rps-3A, R03G8.4, tag-353, ndk-1, F46G11.19, rps-19, 21ur-7586, C07H6.2, din-1, K08D12.3,
W04C9.8, fbxl-2, Y55F3BR.19, nduf-11, C04C11.8, ZC443.8, hpr-9, C07A9.15, F42D1.5, 21ur-3285, mir-57, met-1, 21ur-2953, epn-1, ctf-4, sup-39, 21ur-10710, crt-1, F23H11.2, C09H10.11, F27D4.7, acs-19, F53C3.6, F09E10.14, ZK899.t1,
M28.13, hgap-2, ipla-6, cul-4, eif-2Bbeta, nuo-1, mir-56, tbb-2, C34D10.1, npp-14, Y75B8A.18, cox-5B, cct-8, F59C12.t3, sec-61.B, tmbi-4, cmtr-1, F59C12.10, Y62E10A.20, lsm-6, col-42, tub-2, C04E7.7, set-4, his-61,
cfim-1, C51F7.4, 21ur-6496, Y71H2AM.3, mrps-24, vps-2, 21ur-3019, sqd-1, bmy-1, sym-4, R12E2.18, 21ur-5629, T04C10.8, cyn-3, acr-7, atp-2, M01H9.3, R06C1.10, ecps-1, 21ur-6742, K08B12.10, sdha-1, C17H12.32, C02B4.8, F45D3.16,
R10E4.1, Y119D3B.12, B0379.7, C49A9.10, F09E5.3, sor-3, twk-43, ZC190.14, H37A05.6, linc-43, T28D9.1, F54D5.18, K08E5.10, C36E8.11, 21ur-10205, T28B11.14, cgh-1, ins-39, tag-123, gpap-1, vps-4, scd-1, Y5F2A.3, F22F7.7, gbf-1,
F17C11.12, swsn-6, unc-16, T19C3.11, F52H2.5, akap-17A, slc-25A51, F11C1.11, swsn-7, 21ur-13737, 21ur-14516, W09D6.t1, C02B4.t2, cpi-2, cox-6B, C27H6.5, 21ur-11187, F27D4.4, crh-1, 21ur-3824, cel-1, Y61A9LA.10, gfi-3, sup-1, rpl-37A,
T10B5.4, rga-1, C46C2.12, crh-2, 21ur-97, rps-20, pkc-1, upp-1, 21ur-15640, F58G1.11, 21ur-15670, W06B11.7, chmp-7, F38B7.15, lin-40, rsd-3, F47B10.11, F29F11.14, F19B10.1, T28F4.1, pig-1, nac-3, C24G6.10, rpl-28, ucr-2.2,
K10B2.4, noca-2, cdk-4, T28B11.17, 21ur-3140, F09F7.6, hat-1, pigm-1, larp-1, rpn-3, rps-26, F28A12.9, panl-3, VC5.2, lpr-6, dvc-1, R151.11, F30H5.4, perm-3, drr-2, arp-11, ints-4, his-60, epg-7, F54C9.16,
fars-1, col-117, rsp-2, arrd-21, akt-2, dip-2, nrde-2, pkc-3, T16G1.9, ftt-2, Y57A10A.41, pqn-41, kgb-1, rpl-13, T01G1.2, lgg-1, C25F6.15, act-1, rpl-22, wrm-1, DL2.1, H14E04.2, evl-14, cye-1, T01B7.5,
D2021.6, B0379.1, rpb-12, snrp-40.1, 21ur-592, pph-4.1, knl-3, rps-21, C46C2.2, nhr-21, F12F6.13, T04C10.7, sec-3, nfi-1, maa-1, C17G10.11, set-21, Y87G2A.1, WBGene00195249, T06E8.3, let-607, dus-2, C11G6.6, romo-1, eelo-2,
Y15E3A.13, sir-2.2, T19A6.1, dpy-23, T08B2.t1, F56A8.3, acin-1, fld-1, mif-3, C34D1.14, linc-44, sup-9, C05C10.3, tif-1A, F59C6.19, T16G1.18, C09H10.5, F13G3.10, hst-2, sluh-7, snu-13, R06C1.4, C06A5.3, C41C4.9, set-16,
T28D9.11, C34D1.7, R151.1, Y53G8AM.8, T28B11.18, Y57E12AL.6, pcn-1, ubq-2, srpa-68, K01A12.t5, tpa-1, K06A4.t1, his-5, dpy-27, glit-1, hcp-6, rsl-24D1, 21ur-11631, R04D3.t3, C34H3.19, acl-1, Y116A8C.9, jtr-1, egg-5, mrpl-47,
mans-2, Y25C1A.8, egl-4, rpl-39, F09C8.5, W03G11.4, C16D9.11, taf-11.3, F13H6.6, 21ur-13138, cdk-9, H08J11.t5, Y54G2A.68, C14F11.29, 21ur-12378, unc-1, mfsd-13.1, phm-2, ruvb-2, Y50D4C.9, drap-1, nol-58, K01A2.10, ubc-25, tag-65,
ahsa-1, F35G2.12, 21ur-150, C04A2.16, 21ur-2830, 21ur-14023, F43D2.13, 21ur-15099, B0412.6, emb-1, F52H2.t1, zig-1, pmpl-1, hsp-3, nhr-57, 21ur-8796, ipla-2, copa-1, tin-13, tbc-14, aco-2, nlp-20, C28G1.9, F09G2.14, C50B6.3,
linc-92, R148.3, fipp-1, par-2, T27D1.4, F21F12.2, F31D4.10, F46B6.15, rab-18, adah-1, Y60A3A.21, wapl-1, F26F12.15, T03F7.11, tatn-1, R13A5.7, rpt-2, mrps-18B, 21ur-12807, C08F8.13, T27A8.8, F36D3.1, 21ur-13616, nhr-68, cyn-4,
C14B9.10, 21ur-1581, pcrg-1, rpl-18, W04C9.4, Y71F9B.6, zipt-9, ccar-1, attf-2, ndab-2, sop-3, atf-6, F44D12.17, ifbp-1, slc-17.2, rsp-1, mcrs-1, sft-4, C01C10.2, linc-84, F10C1.16, F52D10.7, nssp-84, cbp-1, Y43B11AR.7,
rbc-2, dnj-14, Y77E11A.7, C33A12.4, 21ur-7304, Y67D8C.16, cdc-6, 21ur-14253, F37C4.5, mys-1, tbc-20, ZK484.9, ZK829.13, cox-14, hach-1, ccnk-1, F57G12.8, C28G1.t1, Y75B8A.49, dnj-29, T04C12.24, W09C5.9, C48E7.6, T05A12.4, F58A3.6,
rpl-8, ceh-20, ncbp-1, Y74C9A.6, Y75B8A.23, ZC443.3, T10B11.6, B0034.8, elof-1, C06B3.6, H04M03.11, pas-4, phip-1, K01A6.13, sec-15, C17H12.2, K12H4.5, rps-15A, unc-104, algn-5, srpr-2.2, R144.16, dnsn-1, mdf-1, Y39A1A.28,
21ur-1359, nspf-1, T14B4.15, hsp-1, 21ur-15024, ZC412.15, cnb-1, dnbp-1, ego-2, D1007.22
